BIOCARTA_RNA_PATHWAY
Mus musculus, MSigDB 2026.2.Mm, BioCarta pathways

Double Stranded RNA Induced Gene Expression. One defense against viral infection is provided by PKR, double-stranded RNA activated protein kinase. When PKR interacts with dsRNA found in cells during viral infection, PKR phosphorylates itself and cellular proteins including the translation factor elF2a and the transcription factor NF-kB. The repression of translation caused by phosphorylation of elF2a prevents cells from producing viral proteins and creating infectious viral particles. PKR phosphorylation of I-kB kinase activates NF-kB to induce transcription of inflammatory factors and stimulate an immune response that impedes viral infection. The PKR kinase is induced by interferon and some of the anti-viral activity of interferon may be mediated by PKR. Some viruses have evolved mechanisms to inactivate PKR to promote successful infection. Another substrate of PKR, the tumor suppressor p53, may be involved in potential PKR regulation of the cell cycle and apoptosis.

Members (9):
- Trp53 (transformation related protein 53)
- Eif2ak2 (eukaryotic translation initiation factor 2-alpha kinase 2)
- Eif2s1 (eukaryotic translation initiation factor 2, subunit 1 alpha)
- Rela (Rela proto-oncogene, NFKB subunit)
- Map3k14 (mitogen-activated protein kinase kinase kinase 14)
- Nfkbia (nuclear factor of kappa light polypeptide gene enhancer in B cells inhibitor, alpha)
- Eif2s2 (eukaryotic translation initiation factor 2 subunit 2 beta)
- Chuk (conserved helix-loop-helix ubiquitous kinase)
- Nfkb1 (nuclear factor of kappa light polypeptide gene enhancer in B cells 1, p105)
